CDC20 (Homo sapiens): relations recorded in curated interaction databases

CDC20 interacts with ANAPC1 (IntAct/DIP/BioGRID/HPRD) [PMID 11438673, 18997788, 20360068, 24464857, 25306918, 25482201 and 7 more]; ANAPC10 (IntAct/DIP/BioGRID/HPRD) [PMID 10318877, 18997788, 20360068, 25306918, 25750436, 26811472 and 2 more]; ANAPC11 (IntAct/DIP/BioGRID) [PMID 18997788, 25241761, 26387737, 27120157, 27509861, 27522463]; ANAPC13 (IntAct) [PMID 20360068, 27120157, 27509861]; ANAPC15 (IntAct/DIP/BioGRID) [PMID 23007861, 26496610, 27120157, 27509861, 33961781]; ANAPC16 (IntAct/DIP/BioGRID) [PMID 20360068, 23443559, 25306918, 26811472, 27120157, 27509861 and 3 more]; ANAPC2 (IntAct/DIP/BioGRID/HPRD) [PMID 9811605, 11438673, 16287863, 17443186, 20360068, 21937719 and 11 more]; ANAPC4 (IntAct/DIP/BioGRID) [PMID 18471975, 20360068, 21335556, 21336306, 21926987, 23007648 and 22 more]; ANAPC5 (IntAct/DIP/BioGRID) [PMID 20360068, 23160376, 25306918, 26811472, 27114510, 27120157 and 2 more]; ANAPC7 (IntAct/DIP/BioGRID/HPRD) [PMID 10318877, 12956947, 18997788, 19826003, 20360068, 23160376 and 9 more]; APBA1 (BioGRID) [PMID 33961781]; APP (BioGRID) [PMID 21244100, 21832049]; ATF2 (BIND) [PMID 15546613]; AURKA (IntAct/BioGRID/HPRD) [PMID 10377410, 22340593]; AURKB (BioGRID) [PMID 15923616]; AXIN2 (IntAct/BioGRID) [PMID 22322943]; BANP (BioGRID) [PMID 28617439]; BRD4 (IntAct) [PMID 22761572]; BTRC (BioGRID) [PMID 18354482]; BUB1 (BIND/IntAct/BioGRID/HPRD) [PMID 15525512, 23443559, 25306918, 25669885, 26186194, 26496610 and 6 more]; BUB1B (BIND/IntAct/DIP/BioGRID/HPRD) [PMID 11030144, 11274370, 11535616, 11702782, 11907259, 12196507 and 65 more]; BUB3 (IntAct/DIP/BioGRID/HPRD) [PMID 11535616, 21407176, 21926987, 22000412, 23443559, 23643811 and 13 more]; CAPNS1 (BioGRID) [PMID 23443559]; CCDC59 (IntAct/BioGRID) [PMID 17353931]; CCNA1 (BioGRID) [PMID 10679238, 19477924, 25859049].
CDC20 interacts with CCNA2 (IntAct/BioGRID/HPRD) [PMID 10679238, 18471975, 19098431, 19483727, 19826003, 20733051 and 14 more]; CCNB1 (BIND/BioGRID) [PMID 11562349, 11804586, 12956947, 14701726, 15916961, 17360335 and 29 more]; CCNF (BioGRID) [PMID 27653696]; CCT2 (BioGRID) [PMID 23443559, 25306918, 26811472, 33961781]; CCT3 (IntAct/BioGRID) [PMID 23443559, 25306918, 26811472, 28514442, 33961781]; CCT4 (BioGRID) [PMID 23443559, 25306918, 26811472]; CCT5 (BioGRID) [PMID 23443559, 25306918, 26811472, 28096334, 33961781]; CCT6A (BioGRID) [PMID 23443559, 25306918, 26811472]; CCT7 (IntAct/BioGRID) [PMID 23443559, 25306918, 26811472, 28514442, 33961781]; CCT8 (BioGRID) [PMID 23443559, 25306918, 26811472]; CDC16 (IntAct/DIP/BioGRID/HPRD) [PMID 9628895, 12196507, 18997788, 20360068, 23007648, 23443559 and 9 more]; CDC23 (IntAct/DIP/BioGRID) [PMID 18997788, 20360068, 23443559, 24464857, 25306918, 26496610 and 6 more]; CDC25A (BioGRID) [PMID 27432908]; CDC25B (BioGRID) [PMID 27432908]; CDC26 (IntAct/DIP/BioGRID) [PMID 20360068, 23443559, 25306918, 25723520, 26811472, 27120157 and 2 more]; CDC27 (IntAct/DIP/BioGRID/HPRD) [PMID 9628895, 9637688, 9734353, 9736712, 9811605, 12196507 and 62 more]; CDC5L (IntAct/BioGRID) [PMID 20467437]; CDC6 (BioGRID) [PMID 14701726]; CDK1 (IntAct/BioGRID) [PMID 10799291, 26912231, 28514442, 36001690]; CDK2 (IntAct/BioGRID) [PMID 23455922, 25852190, 26811472, 28514442, 33961781, 36736316]; CDK9 (BioGRID) [PMID 36736316]; CDKN1A (IntAct/BioGRID/HPRD) [PMID 17679094, 23443559, 30833792, 33751805, 33961781]; CDR2 (BioGRID) [PMID 20383333]; CDT1 (BioGRID) [PMID 18162579]; CEP128 (IntAct/BioGRID) [PMID 26638075].
CDC20 interacts with CHFR (BioGRID) [PMID 19182791]; CILP (BioGRID) [PMID 23443559]; CKS1B (IntAct/BioGRID) [PMID 15014502, 28514442, 33961781]; CKS2 (IntAct/BioGRID) [PMID 28514442]; CLSPN (BioGRID) [PMID 19477924]; COPS5 (IntAct/BioGRID) [PMID 21145461]; CPVL (BioGRID) [PMID 23443559]; CREBBP (BioGRID) [PMID 16319895, 19826003]; CTBP1 (BioGRID) [PMID 36688959]; CTCF (BioGRID) [PMID 35954396]; CUEDC2 (BioGRID) [PMID 21743465]; CUL1 (BioGRID) [PMID 27780719]; CUL3 (BioGRID) [PMID 27780719]; CYP24A1 (BioGRID) [PMID 32165494]; DAB2IP (BioGRID) [PMID 34775484]; DAXX (BioGRID) [PMID 23239745]; DCPS (BioGRID) [PMID 27120157, 27601667]; DCX (BioGRID) [PMID 35952650]; DDRGK1 (BioGRID) [PMID 32160526]; DNAJA2 (BioGRID) [PMID 33961781]; DSC1 (BioGRID) [PMID 23443559]; E2F1 (BIND/BioGRID) [PMID 11799066, 11799067, 15706352, 15731768, 20948288, 25368385]; E2F2 (BIND) [PMID 15706352]; E2F3 (BIND) [PMID 15706352]; E2F4 (BIND) [PMID 11799066, 11799067, 15525513, 15706352, 15782160, 15861133].
CDC20 interacts with EGLN3 (BioGRID) [PMID 26972000, 33039559]; EGR2 (BIND) [PMID 11909874]; EGR3 (BIND) [PMID 11909874]; EIF2A (BioGRID) [PMID 23443559]; EP300 (IntAct/BioGRID) [PMID 16319895, 28514442, 33961781]; FBXO31 (BioGRID) [PMID 29343641]; FBXO43 (BioGRID) [PMID 25161877, 34645483]; FBXO5 (BioGRID/HPRD) [PMID 11751633, 11988738, 25750436]; FBXW5 (BioGRID) [PMID 21725316]; FGFR1 (BioGRID) [PMID 23443559]; FOXM1 (BIND) [PMID 15654331]; FOXO1 (BioGRID) [PMID 33290869]; FRY (BioGRID) [PMID 23443559]; FZR1 (BioGRID/HPRD) [PMID 9811605, 16287863, 17403670, 23091007, 23643811, 33306668]; GMNN (BioGRID) [PMID 11562349, 23695679, 32076268]; H2BC3 (BioGRID) [PMID 36520528]; H3C1 (BioGRID) [PMID 36520528]; H3C10 (BioGRID) [PMID 36520528]; H3C11 (BioGRID) [PMID 36520528]; H3C12 (BioGRID) [PMID 36520528]; H3C2 (BioGRID) [PMID 36520528]; H3C3 (BioGRID) [PMID 36520528]; H3C4 (BioGRID) [PMID 36520528]; H3C6 (BioGRID) [PMID 36520528]; H3C7 (BioGRID) [PMID 36520528].
CDC20 interacts with H3C8 (BioGRID) [PMID 36520528]; HAX1 (BioGRID) [PMID 32877691]; HDAC1 (BioGRID/HPRD) [PMID 15388328]; HDAC2 (BioGRID/HPRD) [PMID 15388328]; HDAC6 (BioGRID) [PMID 19167333]; HECW2 (BioGRID) [PMID 24163370]; HHEX (BioGRID) [PMID 27097363]; HIF1AN (IntAct/BioGRID) [PMID 26972000]; HNRNPF (BioGRID) [PMID 23443559]; HNRNPU (BioGRID) [PMID 35954396]; HOXD13 (BioGRID) [PMID 27097363]; HSF1 (BioGRID) [PMID 18059335, 18794143]; HSF2 (BioGRID) [PMID 20937767]; HSPA1A (BioGRID) [PMID 23443559]; HSPA1B (BioGRID) [PMID 23443559]; HSPA1L (BioGRID) [PMID 23443559]; HSPA5 (BioGRID) [PMID 23443559]; HSPA7 (BioGRID) [PMID 23443559]; HSPA8 (BioGRID) [PMID 23443559]; HSPA9 (BioGRID) [PMID 23443559]; HSPD1 (BioGRID) [PMID 23443559]; HUWE1 (IntAct/BioGRID) [PMID 26496610]; ID1 (BioGRID) [PMID 18372912]; IDH2 (BioGRID) [PMID 34271087]; IST1 (BioGRID) [PMID 21439932].
CDC20 interacts with JARID2 (BIND) [PMID 15542826]; JUN (BIND) [PMID 15546613]; KDM5A (BIND) [PMID 15949438]; KDM5B (BioGRID) [PMID 19336002]; KIF18A (BioGRID) [PMID 23288039]; KNL1 (DIP/BioGRID) [PMID 22000412, 26811472]; KRT31 (IntAct/BioGRID) [PMID 17353931]; KRT32 (IntAct/BioGRID) [PMID 17353931]; KRT33A (IntAct/BioGRID) [PMID 17353931]; KRT85 (IntAct/BioGRID) [PMID 17353931]; KRTAP19-5 (IntAct/BioGRID) [PMID 17353931]; KRTAP9-2 (IntAct/BioGRID) [PMID 17353931]; KRTAP9-3 (IntAct/BioGRID) [PMID 17353931]; LNP1 (BioGRID) [PMID 27097363]; MAB21L2 (BioGRID) [PMID 33961781]; MAD1L1 (IntAct/DIP/BioGRID) [PMID 21041666, 24581499, 25306918]; MAD2L1 (BIND/IntAct/DIP/BioGRID/HPRD) [PMID 9628895, 9637688, 9736712, 10700282, 11274370, 11438673 and 74 more]; MAD2L1BP (IntAct/BioGRID) [PMID 22100920, 22566641, 23007648, 25306918, 25482201, 26912231 and 5 more]; MAD2L2 (IntAct/BioGRID/HPRD) [PMID 11459826, 17719540, 30154076]; MAML3 (IntAct) [PMID 17353931]; MBD1 (BIND) [PMID 14633992]; MCL1 (BioGRID) [PMID 32932732]; MDC1 (BioGRID) [PMID 19826003, 22990118]; MECP2 (BIND) [PMID 14633992]; MED6 (BIND) [PMID 15808511].
CDC20 interacts with MKI67 (BioGRID) [PMID 34942119]; MOV10 (BioGRID) [PMID 22658674, 29395067]; MXI1 (BioGRID) [PMID 21937719, 28404789]; MYBL2 (BioGRID) [PMID 34358419]; MYC (BioGRID) [PMID 29467282, 36424410]; NEK2 (BioGRID) [PMID 23160376, 25306918, 25673878, 32307883]; NINL (BioGRID) [PMID 17403670]; NUP98 (BioGRID) [PMID 27097363]; OTUD7B (BioGRID) [PMID 29973362]; PARP1 (BIND) [PMID 15808511]; PAXIP1 (BioGRID) [PMID 22990118]; PBRM1 (BioGRID) [PMID 23443559]; PCDHAC2 (IntAct/BioGRID) [PMID 28514442, 33961781]; PCNA (BioGRID) [PMID 26811472]; PHF8 (BioGRID) [PMID 23979597, 33961781]; PIM1 (BioGRID) [PMID 20663873]; PLEKHA4 (BioGRID) [PMID 31091453]; PLEKHO2 (BioGRID) [PMID 26186194]; PLK1 (BioGRID) [PMID 23160376, 23643811, 25659891, 26912231]; POLR2A (BIND) [PMID 15899964]; PPP2CA (BioGRID) [PMID 26811472, 28404789]; PPP2CB (BioGRID) [PMID 26811472]; PPP2R1A (BioGRID) [PMID 26811472]; PPP2R5A (BioGRID) [PMID 23345399, 26811472]; PPP2R5E (BioGRID) [PMID 26811472].
CDC20 interacts with PRDX1 (BioGRID) [PMID 35271311]; PRKN (BioGRID) [PMID 26387737, 35256949, 35509820]; PTTG1 (BIND/BioGRID/HPRD) [PMID 11553328, 11562349, 15916961, 16455800, 17360335, 19117984 and 24 more]; RAF1 (BioGRID) [PMID 36244648]; RASSF1 (IntAct/BioGRID/HPRD) [PMID 14743218, 18372912, 21874044]; RAVER1 (BioGRID) [PMID 23443559]; RB1 (BIND) [PMID 15949438]; RBL2 (BIND) [PMID 15525513, 15861133]; RDH14 (BioGRID) [PMID 33961781]; RELA (BioGRID) [PMID 34382737]; RHOBTB1 (BIND) [PMID 15949438]; RNF34 (BioGRID) [PMID 21903591]; RNF4 (BioGRID) [PMID 29180619]; RNH1 (IntAct/BioGRID) [PMID 26496610, 33961781]; RPL23 (BioGRID) [PMID 23443559]; RPS14 (BioGRID) [PMID 35952650]; RPS3 (BioGRID) [PMID 23443559]; SAMM50 (BioGRID) [PMID 32877691]; SGK1 (BioGRID) [PMID 36736316]; SH2D3C (IntAct/BioGRID) [PMID 31980649]; SIRT2 (IntAct/BioGRID) [PMID 22014574]; SIRT6 (BioGRID) [PMID 34244565]; SKP2 (IntAct/BioGRID/HPRD) [PMID 15014502, 17679094, 20663873, 25306918, 26811472, 28514442 and 1 more]; SLC25A51 (BioGRID) [PMID 32877691]; SMARCA4 (BIND) [PMID 15780937].
CDC20 interacts with SOSTDC1 (HPRD) [PMID 15280373]; SPATC1 (BioGRID/HPRD) [PMID 15280373]; SPINT2 (BioGRID) [PMID 26186194]; SPOP (BioGRID) [PMID 27780719, 29160310]; STAU1 (BioGRID) [PMID 24906885, 36232890]; TAF1 (BIND) [PMID 15899964, 15988478]; TAS2R13 (BioGRID) [PMID 20064487]; TBK1 (BioGRID) [PMID 33310066]; TCP1 (BioGRID/HPRD) [PMID 12887895, 23443559, 25306918, 26811472]; TFDP1 (BioGRID) [PMID 25368385]; TGFB1 (BioGRID) [PMID 27684187]; TGFBR1 (BIND/HPRD) [PMID 15761153]; THRA (BIND) [PMID 15808511]; TK1 (BioGRID) [PMID 14701726]; TNIP2 (BioGRID) [PMID 27609421]; TP63 (BioGRID) [PMID 29735662]; TP73 (IntAct/BioGRID) [PMID 22340593]; TPR (IntAct) [PMID 24581499]; TRIM33 (BioGRID) [PMID 23160376]; TRIM67 (BioGRID) [PMID 36215168]; TRIP13 (IntAct/BioGRID) [PMID 26324890, 29973720]; TRRAP (BioGRID) [PMID 23318449]; TTK (BioGRID) [PMID 20729194]; TUBA1A (BioGRID) [PMID 23443559]; TUBA1C (BioGRID) [PMID 23443559].
CDC20 interacts with TUBA4A (BioGRID) [PMID 23443559]; TUBB (BioGRID) [PMID 23443559]; TUBB2A (BioGRID) [PMID 23443559]; TUBB4B (BioGRID) [PMID 23443559]; TUBG1 (BioGRID) [PMID 19167333]; UBB (BioGRID) [PMID 23443559]; UBC (BioGRID) [PMID 25306918, 26811472]; UBE2C (BioGRID) [PMID 17443186, 19820702, 29735662, 32152539, 34382737]; UBE2O (BioGRID) [PMID 36273042]; UBE2S (BioGRID) [PMID 19822757, 25306918, 25306923, 26811472, 35831314]; UBR5 (BioGRID) [PMID 25833949, 35217622]; USP22 (BioGRID) [PMID 27030811]; USP37 (BioGRID) [PMID 21596315]; WDR5 (BioGRID) [PMID 32076268]; XPO1 (BioGRID) [PMID 26673895]; YAP1 (BioGRID) [PMID 25796446]; YARS2 (IntAct/BioGRID) [PMID 17353931, 28514442, 33961781]; YBX1 (BioGRID) [PMID 26343856]; YWHAG (IntAct/BioGRID) [PMID 36931259]; YWHAH (IntAct/BioGRID) [PMID 36931259]; ZBTB33 (BIND) [PMID 15543138]; ZNRD2 (IntAct/BioGRID) [PMID 28514442, 33961781]; ZRANB1 (BioGRID) [PMID 35944360]; ZWINT (BioGRID) [PMID 31945194].
CDC20 is in a complex with BUB1B (IntAct/CORUM) [PMID 11535616, 14681455, 27509861]; BUB3 (IntAct/CORUM) [PMID 11535616, 14681455, 27509861]; MAD2L1 (IntAct/CORUM) [PMID 10700282, 11535616, 14681455, 27509861].